# ZNF750 (zinc finger protein 750)

Organism: Homo sapiens
Source: ChEA3 tissue library, hematopoietic
Content: genes co-expressed with the factor in samples of this tissue

Co-expressed genes (300):
SIGLEC31P, AC104978.1, ZNF607, ZNF559-ZNF177, RP11-288H12.3, ELK2BP, NUS1P2, DNTT, CTC-412M14.5, LDHAP2, RP11-106J23.1, ACTR3P2, KRT8P27, RPL21P134, NID2, RBM18, RP11-572F4.1, MAP3K7, PABPC1P13, YOD1, AL355480.4, PSMC1P4, CRYBG2, NUS1P1, RABGEF1,
MBD5, RP4-581F12.1, IGHV3-30-2, ZNF460, EZH2P1, AP000949.1, IGHV5-78, PSMC1P9, ZNF726, RP11-376N17.4, USP9YP34, ZNF747, RPS2P41, IGHV3-79, ARPP21, RP11-360D2.2, H2AZP3, TBC1D25, GDF7, SPATA21, RP11-815J4.6, H1-7, TK2, RP11-491H9.3, DDX55P1,
C6, RP11-712B9.6, TGFB3, RP11-463C14.1, HNRNPA1P28, RP11-14C10.2, NMNAT1, RPL7AP61, ZNF90P3, RPL17P19, RP11-176H8.3, PCK1, ZFP90, GPATCH11P1, LRR1, IGHV3-33-2, APPBP2, TASL, RNF125, GS1-531I17.2, FBXO40, AC016991.1, NENFP3, CDC42P5, GSAP,
TUBGCP2, NSFP1, IGBP1P5, IGHV7-81, HNRNPA1L2, BNIP3P39, RP11-488C13.1, CTD-2521M24.13, TVP23B, PDZD11, AC025263.3, RP11-468N14.11, CLLU1, ZNF470, RPL7P41, RP11-302B13.1, TXNP1, SUMO2P10, CREB3L2, RABL2B, RP11-9J18.1, VWA5B2, MMAA, POU5F1P5, PRSS44P,
RP11-95J11.1, SLC8A1, CHRNA1, RP11-160C18.2, JKAMPP1, HK2P1, WBP2NL, AC005740.3, ZNF90, RPS7P6, AL135791.1, VPREB1, AKAP12, DBNDD1, FDX1, RP11-12A20.4, RP11-622A1.1, RP11-33I11.3, RCE1, RP11-404K5.1, SLC28A2, SUMO2P1, BMP5, TMEM200A, SLFN5,
OR51E2, RP3-453I5.2, AKIP1, TTLL7, LRRC37B, RP11-234A1.1, AGER, PRSS48, AC110754.3, NAPB, ZMYM5, ZNF382, CMTM8, SLC25A5P1, PRPF38AP1, TKFC, LNPK, OXTR, RAB26, TTN, SFXN5, ALK, ALOX12P2, PLXNA3, TIA1,
RP3-468K18.6, KCMF1, SLC35B4, CREB1, PDZK1, BLNK, C19orf44, KIR3DX1, GABPB1, AP000580.1, RP11-49P4.7, NAIF1, RP11-345J4.5, RP11-157L3.11, TACC2, LRRC37A9P, CUL1P1, AC009948.7, RPL17P49, CAVIN4, HPS4, CCDC28A-AS1, SOX4, PIGY, SDHAF4,
NDUFB4P4, AGMO, OFD1P3Y, RP11-77H9.1, ADAM20, RP1-296G17.3, ARSB, RP5-961K14.2, SPATS2, MMP28, RP11-369K16.1, PPP1R3E, XXBAC-BCX105G6.12, PAOX, RP11-393I2.2, WDR82P1, RP11-5G18.2, CTC-352P4.1, MOBP, ZNF444, RP11-265D19.6, RP11-374M1.11, RP11-584P21.4, UFSP2, DUSP28,
MITD1, ACACB, PSMD10P1, ZNF184, ANKRD10, KCNA1, DUX4L28, RP11-453N18.1, HMHB1, LONRF2, UGGT2, TTPAL, SV2C, RSU1P2, A1BG, CEBPG, HNRNPA1P68, PCDHGB8P, CCDC24, SSTR2, AC104634.3, ANKRD54, SOX13, RP11-268I9.1, RP11-323I15.2,
CHRNA7, RP11-548H18.2, ZNF701, DDX25, TCF7L2, PPIAP10, TRBVB, IRAG1, TFF2, ATP6V0D2, POTEA, FBXO32, DENND2A, ZNF660, ACOXL, FRG1HP, SEPTIN7P8, ZNF425, RP11-1305N21.3, TBCK, DOCK7, METTL2B, SOX10, CYCSP23, LRRC37A16P,
BOD1L1, NOTO, KRT18P59, TERB2, DUX4L17, RPL5P12, P2RX6, RP5-1170D6.1, MSMO1, TRIM26, CCDC81, NECTIN4, C1QTNF2, CIBAR1P2, CALHM1, RP11-488L18.6, LHFPL5, ZNF248, RP11-403N16.5, RPL5P8, TMPOP2, SUPV3L1, BEAN1, DRD2, ANKRD30BP2,
APBA2, NPFFR1, GRAMD2A, KCNC2, RP13-685P2.8, SERPINB12, SPRYD4, COX6CP14, LINC03042, RFTN2, CPAMD8, EEF1A1P36, RP11-583F2.1, MAS1, C1GALT1P2, ZNF626, ZNF19, TMC7, OSBPL10, FARP2, LRRC37A, ZNF283, ZNF322, HNRNPA1L3, CTD-2542C24.3
